Factor: RFX2 (regulatory factor X2)
Species: Homo sapiens
Database: GTRD 20.06
Method: at least one ChIP-seq meta-cluster of the factor in the promoter, -1000 to +100 bp from the transcription start site

Bound genes (3187):
AAAS, AADACP1, AAGAB, AANAT, AASDH, AATF, ABCB8, ABCB9, ABCC5-AS1, ABHD10, ABHD2, ABI2, ABITRAM, AC002310.4, AC003991.1, AC004706.1, AC005304.1, AC005332.1, AC005342.1, AC005523.1, AC005908.2, AC006238.1, AC007405.3, AC007881.3, AC008686.1,
AC008735.2, AC008738.1, AC008764.6, AC008897.2, AC009133.2, AC009403.2, AC009495.3, AC010319.3, AC010761.2, AC010761.6, AC011445.2, AC011466.1, AC011481.1, AC011498.1, AC012313.7, AC012313.9, AC012615.1, AC012615.4, AC013565.3, AC015795.1, AC016257.1, AC018653.1, AC020922.4, AC022007.1, AC022098.4,
AC022364.1, AC022509.4, AC024575.1, AC025287.2, AC025766.1, AC026336.2, AC026765.2, AC034102.3, AC067930.1, AC068205.2, AC073389.1, AC074044.1, AC078929.1, AC079447.1, AC079949.1, AC079949.2, AC083843.2, AC084018.1, AC087388.1, AC090607.5, AC090826.2, AC092171.4, AC092634.4, AC093074.1, AC093503.1,
AC093620.1, AC098850.2, AC100778.3, AC103724.3, AC104472.1, AC105935.1, AC106028.2, AC112220.2, AC114271.1, AC114956.3, AC120024.1, AC124067.4, AC127002.2, AC128687.2, AC139149.1, AC142472.1, AC145124.1, ACAD10, ACAD11, ACAP2, ACD, ACLY, ACOT13, ACOT8, ACOX3,
ACP2, ACSS2, ACTG1, ACTR1A, ACTR1B, ACTR6, ACYP1, ADAP1, ADAT2, ADAT3, ADGB, ADGB-DT, ADGRA1, ADGRE5, ADGRV1, ADISSP, ADK, AF111167.1, AFG1L, AFMID, AGAP2-AS1, AGBL2, AGBL3, AGBL4, AGFG2,
AGPAT1, AGPAT5, AGR3, AGTPBP1, AGTRAP, AHCYL2, AHI1, AHI1-DT, AIFM1, AIRIM, AK2, AK6, AK7, AK9, AKAP1, AKAP1-DT, AKAP11, AKAP13, AKIRIN1, AKR7A2, AKTIP, AL008635.1, AL008721.2, AL020997.2, AL022318.1,
AL031665.2, AL035420.3, AL118558.3, AL121944.1, AL121970.1, AL133304.1, AL136361.1, AL137027.1, AL138966.2, AL139035.1, AL139424.1, AL158211.3, AL161756.1, AL161785.3, AL162171.1, AL354919.2, AL355483.1, AL356019.1, AL356441.1, AL358790.1, AL359397.1, AL391262.1, AL392046.1, AL449423.1, AL513320.1,
AL590714.1, AL627171.1, AL645941.3, AL691403.2, ALDH1A2, ALDOA, ALG11, ALG5, ALKBH4, ALKBH5, ALMS1, ALS2, AMN, AMPD2, AMZ2, ANAPC2, ANAPC5, ANGEL1, ANKEF1, ANKFY1, ANKH, ANKIB1, ANKMY2, ANKRA2, ANKRD11,
ANKRD13D, ANKRD40CL, ANKRD42, ANKRD42-DT, ANKRD52, ANKRD54, ANKS1A, ANKS3, ANO3, ANP32A, ANXA1, ANXA13, ANXA2R, ANXA2R-AS1, AOPEP, AP000350.5, AP000936.1, AP001160.3, AP001412.1, AP001437.1, AP1AR, AP1M1, AP1S1, AP2A1, AP2S1,
AP3D1, AP3M2, AP3S2, AP4E1, AP4M1, APC, APC2, APLP1, APOO, APTX, AQP6, AREG, ARF3, ARF4, ARF6, ARFGAP1, ARFIP1, ARFIP2, ARG2, ARHGAP19, ARHGAP19-SLIT1, ARHGAP33, ARHGDIA, ARHGEF26, ARHGEF26-AS1,
ARHGEF37, ARHGEF40, ARID1A, ARID4A, ARID4B, ARL13B, ARL14, ARL16, ARL2BP, ARL3, ARL4A, ARL6, ARL6IP1, ARL6IP4, ARMC10, ARMC2, ARMC9, ARMH1, ARMH4, ARPC2, ARPC5, ARRDC3, ARRDC4, ART5, ASB7,
ASPDH, ASTE1, ATAD3A, ATAD3B, ATAT1, ATF6B, ATG101, ATG16L2, ATG3, ATG5, ATOSA, ATP13A1, ATP1A1, ATP23, ATP2B4, ATP5F1A, ATP5MC3, ATP5ME, ATP5MF, ATP5MF-PTCD1, ATP6V0E1, ATP6V1D, ATP7B, ATR, ATXN7L3B,
AURKA, AXDND1, AZIN2, B4GALNT3, B9D1, B9D2, BABAM2, BAD, BAIAP2L1, BAIAP3, BANF1, BATF3, BAX, BAZ2A, BBC3, BBIP1, BBOF1, BBS1, BBS12, BBS2, BBS4, BBS5, BBS7, BBS7-DT, BBS9,
BCL2L1, BCO2, BCOR, BDP1, BET1L, BFSP1, BICDL1, BIN3, BIRC6, BKGD, BLCAP, BLOC1S1, BLZF1, BMF, BMI1, BNIP2, BOLA1, BORA, BORCS7, BPHL, BRAF, BRAP, BRCA1, BRD3OS, BRMS1,
BRWD3, BSCL2, BSG, BSN, BSN-DT, BTBD1, BTBD19, BTBD3, BTBD9, BTC, BTD, BTRC, BUB1B, BUD31, BX284668.6, BX323046.1, BZW2, C10orf143, C11orf52, C11orf65, C12orf75, C12orf76, C16orf46, C16orf86, C17orf100,
C18orf32, C19orf25, C19orf38, C19orf44, C19orf53, C1orf105, C1orf159, C1orf21, C1orf210, C1orf53, C1orf87, C1QTNF2, C20orf96, C22orf23, C2CD3, C2CD4A, C2CD5, C2orf15, C2orf92, C5AR1, C5orf15, C6orf120, C6orf52, C6orf89, C7orf57,
C8orf76, C9orf43, C9orf72, CABCOCO1, CABIN1, CACNA2D4, CACUL1, CACYBP, CALM2, CALM3, CALML4, CALR3, CAMK2A, CAMKMT, CAND1, CANX, CAPS2, CARD8, CARS1, CARS2, CASC2, CASP8, CASP9, CAST, CAT,
CATSPERB, CATSPERG, CBLB, CBX5, CBX6, CBX8, CBY1, CCAR2, CCDC107, CCDC110, CCDC121, CCDC126, CCDC146, CCDC148, CCDC157, CCDC159, CCDC160, CCDC171, CCDC175, CCDC18, CCDC180, CCDC184, CCDC191, CCDC24, CCDC28A,
CCDC28A-AS1, CCDC30, CCDC32, CCDC34, CCDC40, CCDC57, CCDC59, CCDC66, CCDC74A, CCDC74B, CCDC83, CCDC86, CCDC87, CCDC91, CCDC92, CCN3, CCNB1, CCNG2, CCNL1, CCNL2, CCNO, CCNO-DT, CCP110, CCPG1, CCS,
CCT2, CCT6A, CD27-AS1, CD68, CD99P1, CDADC1, CDAN1, CDC14A, CDC16, CDC37, CDC42SE1, CDH22, CDIPT, CDIPTOSP, CDK10, CDK19, CDK20, CDK2AP2, CDK4, CDK5, CDK7, CDK9, CDKL1, CDKL2, CDKL3,
CDKL5, CDKN2A, CDKN2C, CDKN2D, CDON, CDS2, CEACAM21, CEACAM7, CEBPB, CECR3, CELF3, CELF6, CENATAC, CENPF, CENPH, CENPS, CENPS-CORT, CENPU, CEP104, CEP112, CEP120, CEP126, CEP128, CEP131, CEP135,
CEP152, CEP162, CEP164, CEP170, CEP19, CEP290, CEP41, CEP43, CEP68, CEP89, CERS5, CERT1, CETN2, CFAP119, CFAP126, CFAP144, CFAP157, CFAP184, CFAP20, CFAP206, CFAP20DC, CFAP210, CFAP221, CFAP251, CFAP263,
CFAP276, CFAP298, CFAP298-TCP10L, CFAP299, CFAP300, CFAP36, CFAP418, CFAP43, CFAP45, CFAP46, CFAP52, CFAP53, CFAP54, CFAP57, CFAP58, CFAP58-DT, CFAP61, CFAP65, CFAP68, CFAP69, CFAP70, CFAP73, CFAP92, CFAP95, CFAP95-DT,
CFAP96, CFAP97, CFAP99, CFL1, CGGBP1, CHAC1, CHCHD3, CHCHD4, CHCHD5, CHCT1, CHD2, CHD4, CHD5, CHERP, CHIC2, CHID1, CHLSN, CHMP1A, CHMP4B, CHMP4C, CHN1, CHPF2, CHRAC1, CHURC1, CHURC1-FNTB,
CIAO3, CIAPIN1, CIB1, CIBAR1, CIBAR1-DT, CIMAP3, CIMIP2C, CIMIP5, CIMIP6, CINP, CIPC, CIRBP, CISTR, CITED2, CKS1B, CKS2, CLASP1, CLBA1, CLCN3, CLCN6, CLHC1, CLIC1, CLINT1, CLK2, CLN6,
CLPTM1, CLPTM1L, CLRN3, CLSTN1, CLU, CMTR2, CNDP2, CNEP1R1, CNGA4, CNIH2, CNNM4, CNOT10, CNOT12, CNOT3, CNOT6, CNOT8, CNPY2, CNPY4, CNTRL, COASY, COG7, COG8, COL4A2, COMMD8, COPA,
COPB2, COPB2-DT, COPS2, COPS3, COPS5, COPS8, COPS8-DT, COPZ1, COQ10A, COQ4, COQ6, COQ8B, COQ9, CORO1C, COX11, COX15, COX4I1, COX7C, CPD, CPEB2, CPEB2-DT, CPLANE2, CRACDL, CREB1, CREM,
CRIP2, CRIPT, CRK, CRLS1, CRNKL1, CRYZL1, CSNK1A1, CSNK1D, CSNK1G1, CSNK1G2, CSPP1, CSTF1, CSTF2, CSTF2T, CSTPP1, CTDSP2, CTNNA2, CTNNBL1, CTSL, CTU1, CTXN1, CUEDC1, CUTC, CWC25, CWF19L2,
CXADR, CXXC1, CYB561, CYB5B, CYB5D1, CYB5D2, CYC1, CYCS, CYP39A1, CYP46A1, CYSTM1, CYTH2, CZIB, CZIB-DT, DAD1, DAG1, DAGLA, DALRD3, DAZAP2, DBF4, DBF4B, DCAF12, DCAF13, DCAF15, DCAF16,
DCAF5, DCAF6, DCAF7, DCAF8, DCDC1, DCDC2B, DCP1A, DCP1B, DCPH1, DCTN3, DCTN4, DCUN1D3, DCUN1D4, DDAH2, DDC-AS1, DDI2, DDR1, DDX31, DDX3X, DDX3Y, DDX41, DDX5, DDX54, DDX59, DEDD2,
DENND2A, DENND4A, DENND6B, DENR, DEPDC1, DERL1, DERL3, DEUP1, DEXI, DFFB, DGKA, DGUOK, DHODH, DHX16, DHX32, DHX57, DHX9, DIAPH1, DIPK2A, DIS3, DIS3L2, DIXDC1, DKKL1, DLAT, DLD,
DLEC1, DLG4, DLGAP5, DLL1, DLX2, DLX2-DT, DMWD, DMXL2, DNAAF1, DNAAF11, DNAAF19, DNAAF2, DNAAF3, DNAAF4, DNAAF4-CCPG1, DNAAF5, DNAAF6, DNAAF8, DNAH12, DNAH2, DNAH6, DNAH7, DNAH9, DNAI1, DNAI3,
DNAI4, DNAI7, DNAJA1, DNAJB1, DNAJB13, DNAJB2, DNAJB4, DNAJC1, DNAJC10, DNAJC16, DNAJC19, DNAJC24, DNAJC25, DNAJC25-GNG10, DNAJC27, DNAJC27-AS1, DNAJC7, DNAJC9-AS1, DNAL1, DNAL4, DNALI1, DNER, DNTTIP1, DOHH, DOP1A,
DPAGT1, DPCD, DPF1, DPH3, DPM1, DPY19L1, DPY19L2P2, DRC10, DRC2, DRC3, DRC4, DRC5, DRC7, DRC9, DRG2, DSE, DSG1-AS1, DSTN, DTL, DTWD1, DTWD2, DUSP10, DUSP18, DUSP19, DUSP3,
DUSP6, DXO, DYNC2H1, DYNC2I1, DYNC2I2, DYNC2LI1, DYNLL1, DYNLRB2, DYNLT1, DYNLT2B, DYNLT4, DYRK1A, DYRK2, DYRK3, DYRK3-AS1, DYRK4, DZANK1, E2F3, E2F5, E2F8, E4F1, EAF2, EARS2, EBNA1BP2, ECHDC1,
ECT2, EDC3, EDEM3, EED, EFCAB10, EFCAB11, EFCAB12, EFCAB6, EFCAB6-DT, EFCAB7, EFHB, EFHC1, EFHD2, EFL1, EFNA1, EFNA3, EFTUD2, EHD1, EID2B, EIF1, EIF1AD, EIF2A, EIF2B1, EIF2B2, EIF2S1,
EIF2S2, EIF3A, EIF3D, EIF3I, EIF3M, EIF4A1, EIF4EBP3, EIF4ENIF1, EIF4G2, EIF4G3, EIF5, ELAPOR1, ELMOD2, ELOF1, ELP1, ELP3, EMC3, EMC4, EMC6, EMC7, EMC8, EML2, EML6, EMP1, EMSY,
EMSY-DT, ENC1, ENDOV, ENKD1, ENKUR, ENO4, ENOSF1, ENSA, ENSG00000105793, ENSG00000133961, ENSG00000139323, ENSG00000140650, ENSG00000141979, ENSG00000144785, ENSG00000159239, ENSG00000175170, ENSG00000178882, ENSG00000180071, ENSG00000188002, ENSG00000188185, ENSG00000188223, ENSG00000188365, ENSG00000196096, ENSG00000197912, ENSG00000203441,
ENSG00000203546, ENSG00000204060, ENSG00000204860, ENSG00000205794, ENSG00000205971, ENSG00000206145, ENSG00000206417, ENSG00000213160, ENSG00000214347, ENSG00000214439, ENSG00000215447, ENSG00000223546, ENSG00000223725, ENSG00000224157, ENSG00000224311, ENSG00000224647, ENSG00000224758, ENSG00000224786, ENSG00000224988, ENSG00000225216, ENSG00000225745, ENSG00000225981, ENSG00000227036, ENSG00000227589, ENSG00000227910,
ENSG00000228015, ENSG00000228201, ENSG00000228242, ENSG00000228293, ENSG00000229388, ENSG00000229539, ENSG00000229582, ENSG00000229766, ENSG00000230658, ENSG00000231154, ENSG00000231170, ENSG00000231529, ENSG00000231856, ENSG00000232098, ENSG00000232104, ENSG00000233170, ENSG00000233730, ENSG00000234062, ENSG00000234690, ENSG00000234721, ENSG00000235084, ENSG00000235790, ENSG00000236677, ENSG00000237021, ENSG00000237054,
ENSG00000237301, ENSG00000237945, ENSG00000238045, ENSG00000239969, ENSG00000240050, ENSG00000240790, ENSG00000243583, ENSG00000244036, ENSG00000244649, ENSG00000245059, ENSG00000245156, ENSG00000245694, ENSG00000245750, ENSG00000246250, ENSG00000246560, ENSG00000247199, ENSG00000248925, ENSG00000249085, ENSG00000249773, ENSG00000249898, ENSG00000250222, ENSG00000250600, ENSG00000251569, ENSG00000252211, ENSG00000253552,
ENSG00000253695, ENSG00000253917, ENSG00000255073, ENSG00000255121, ENSG00000255226, ENSG00000255308, ENSG00000255507, ENSG00000256028, ENSG00000256206, ENSG00000256377, ENSG00000256861, ENSG00000256950, ENSG00000257135, ENSG00000257155, ENSG00000257379, ENSG00000257489, ENSG00000257512, ENSG00000258311, ENSG00000258325, ENSG00000258384, ENSG00000258529, ENSG00000259053, ENSG00000259164, ENSG00000259467, ENSG00000259522,
ENSG00000259687, ENSG00000259867, ENSG00000260233, ENSG00000260285, ENSG00000260342, ENSG00000260475, ENSG00000260493, ENSG00000260526, ENSG00000260778, ENSG00000260806, ENSG00000260927, ENSG00000261067, ENSG00000261147, ENSG00000261420, ENSG00000261487, ENSG00000261595, ENSG00000261717, ENSG00000262001, ENSG00000262583, ENSG00000262879, ENSG00000263884, ENSG00000264772, ENSG00000264914, ENSG00000265257, ENSG00000266501,
ENSG00000266824, ENSG00000266969, ENSG00000267002, ENSG00000267120, ENSG00000267334, ENSG00000267340, ENSG00000267477, ENSG00000267552, ENSG00000267737, ENSG00000267751, ENSG00000268061, ENSG00000268173, ENSG00000268230, ENSG00000268643, ENSG00000268870, ENSG00000268889, ENSG00000269038, ENSG00000269139, ENSG00000269145, ENSG00000269755, ENSG00000269921, ENSG00000270136, ENSG00000270149, ENSG00000270604, ENSG00000271784,
ENSG00000271938, ENSG00000272146, ENSG00000272617, ENSG00000272662, ENSG00000272663, ENSG00000272741, ENSG00000272822, ENSG00000272896, ENSG00000272980, ENSG00000272994, ENSG00000273025, ENSG00000273179, ENSG00000273217, ENSG00000273269, ENSG00000273297, ENSG00000273674, ENSG00000274259, ENSG00000274430, ENSG00000274874, ENSG00000274934, ENSG00000275645, ENSG00000275646, ENSG00000275674, ENSG00000276784, ENSG00000277108,
ENSG00000277269, ENSG00000277524, ENSG00000278013, ENSG00000278773, ENSG00000278952, ENSG00000279048, ENSG00000279086, ENSG00000279135, ENSG00000279257, ENSG00000279259, ENSG00000279584, ENSG00000279742, ENSG00000279865, ENSG00000280187, ENSG00000280217, ENSG00000280440, ENSG00000280607, ENSG00000280893, ENSG00000281741, ENSG00000282840, ENSG00000283156, ENSG00000283263, ENSG00000283549, ENTPD5, ENTPD7,
ENY2, EOLA1, EOLA1-DT, EPB41L4B, EPCAM, EPN1, EPOR, EPRS1, EPS8, ERCC1, ERCC6, EREG, ERF, ERG28, ERGIC3, ERI2, ERICH6, ERICH6-AS1, ERO1B, ESR2, ESRP1, ESYT1, ETFBKMT, ETFRF1, ETV1,
EVI5L, EWSR1, EXOSC1, EXOSC8, EXTL2, FAAH, FAAP100, FAAP20, FAAP24, FABP3, FADS2, FAF1, FAF2, FAHD1, FAM110A, FAM114A2, FAM120B, FAM151B, FAM151B-DT, FAM161A, FAM161B, FAM167A, FAM174A, FAM174A-DT, FAM185A,
FAM187A, FAM204A, FAM219A, FAM221B, FAM222A, FAM227A, FAM227B, FAM229B, FAM234A, FAM47E, FAM47E-STBD1, FAM76A, FAM76B, FAM81A, FAM86B1, FAM86B3P, FAM86C1P, FAM86C2P, FAM86EP, FAM86GP, FAM86HP, FAM86JP, FAM86KP, FAM8A1, FANCB,
FANCI, FANK1, FARS2, FASN, FASTKD2, FBF1, FBRS, FBXL13, FBXL14, FBXL18, FBXL2, FBXO15, FBXO16, FBXO22, FBXO24, FBXO36, FBXO38, FBXW11, FBXW7, FBXW9, FCHO1, FDXACB1, FDXR, FEM1A, FEN1,
FER, FHAD1, FHIP1B, FHL1, FIBP, FIG4, FKBP14, FKBP15, FKBP9, FKBPL, FKRP, FKTN, FKTN-AS1, FLACC1, FLAD1, FLJ30679, FLJ33534, FLYWCH2, FMN1, FNIP1, FNTB, FOS, FOSB, FOXA3, FOXJ1,
FOXN2, FPGT, FPGT-TNNI3K, FRG1, FRG1-DT, FRMD3-AS1, FRMD5, FRS2, FSD1L, FSIP1, FTO, FUBP1, FUZ, FYN, FZD1, FZR1, G3BP1, GABARAPL2, GALK2, GALNS, GALNT10, GALNT3, GALT, GANC, GAPDH,
GAR1, GAR1-DT, GART, GAS7, GATAD2A, GBF1, GCC2, GCHFR, GCNT3, GDAP2, GDE1, GDF9, GDI2, GDPGP1, GEMIN6, GEMIN8, GET1, GET3, GET4, GFER, GFOD2, GGA1, GGCT, GGCX, GGPS1,
GGT7, GIHCG, GIPC1, GIPC2, GLA, GLB1L, GLCE, GLRX5, GLT8D1, GLYR1, GM2A, GMPPB, GNAI2, GNAZ, GNB2, GNL1, GNL2, GNL3L, GOLGA2, GOLGB1, GOLM2, GOLPH3L, GOLT1B, GON7, GORASP1,
GOT1, GOT1-DT, GPA33, GPAT4, GPATCH2, GPATCH4, GPBP1L1, GPN1, GPNMB, GPR107, GPR135, GPR137, GPR19, GPRC5A, GPSM3, GRIK5, GRIPAP1, GRK6, GRWD1, GSK3A, GSTK1, GSTO2, GSTZ1, GTF2E2, GTF2F1,
GTF2H3, GTF2IRD1P1, GTF3C1, GTPBP1, GTPBP8, GUF1, GUSB, GVQW3, GXYLT1, H2AC20, H2AC25, H2AL3, H2AX, H2BC21, HACL1, HAGH, HAPSTR1, HAT1, HAUS2, HAUS5, HAUS5-DT, HAUS6, HCG18, HDGFL2, HECTD4,
HEG1, HEMK2, HES2, HGS, HIBCH, HIC1, HIF3A, HIGD2B, HINFP, HINT3, HIST1H3B, HM13, HMG20B, HMGB3P22, HMGCR, HMGCS1, HMGN2, HNF1A, HNF4A, HNRNPF, HNRNPH2, HNRNPH3, HNRNPL, HNRNPU, HOXA6,
HPCAL1, HPCAL4, HPS6, HPSE, HRAS, HROB, HS2ST1, HS3ST3B1, HSD11B1L, HSD17B11, HSD17B12, HSDL1, HSP90AA1, HSP90B1, HSPA12A, HSPA1B, HSPA8, HSPB6, HSPBAP1, HSPBP1, HSPH1, HUS1, HUWE1, HYKK, ICA1L,
ID1, ID2, ID2-AS1, IDH2, IDH3B, IDI1, IFIT1, IFRD2, IFT122, IFT140, IFT172, IFT20, IFT22, IFT38, IFT43, IFT52, IFT54, IFT56, IFT57, IFT74, IFT74-AS1, IFT80, IFT81, IFT88, IFTAP,
IGSF11, IGSF9, IK, IL5, ILF3, ILF3-DT, ING1, INKA2, INO80, INO80B, INPP5B, INTS2, INTS4, INTS8, INTU, IP6K1, IP6K2, IPO11, IPO4, IPO8, IPO9-AS1, IQANK1, IQCB1, IQCC, IQCE,
IQCH, IQCK, IQUB, IRAG1-AS1, IRAK1BP1, IRF6, IRGQ, IRS2, ISCA1, ISCU, ITFG1, ITFG2, ITGA5, ITGA7, ITGB2-AS1, ITGB3BP, ITSN1, IZUMO4, JAG1, JAKMIP2, JKAMP, JMJD1C, JMJD8, JPT2, JPX,
JUND, JUP, KAT6A, KAT6B, KATNAL1, KATNB1, KATNBL1, KATNIP, KBTBD4, KC877392.1, KCNAB2, KCNH3, KCNIP2, KCTD16, KCTD17, KDM3A, KDM4A, KDM6B, KEAP1, KHDRBS1, KHSRP, KIAA0232, KIAA0319, KIAA0319L, KIAA0753,
KIAA0825, KIAA1217, KIAA1671, KIF14, KIF17, KIF18A, KIF18B, KIF21A, KIF23, KIF23-AS1, KIF27, KIF3A, KIF3B, KIF6, KIF9, KIFAP3, KIFBP, KIFC3, KLF10, KLF2, KLF2-DT, KLF4, KLF7, KLHDC1, KLHDC10,
KLHDC9, KLHL18, KLHL22, KLHL28, KLHL7, KMT5A, KMT5C, KNCN, KNL1, KNOP1, KNTC1, KPNB1, KPNB1-DT, KPTN, KRIT1, KRT7, KRT7-AS, KRT8, KSR2, KTI12, L3HYPDH, L3MBTL2, LANCL2, LAP3, LARS1,
LBX2, LCA5, LCA5L, LCORL, LEKR1, LEMD3, LENG1, LENG8, LENG8-AS1, LEO1, LETM2, LGR4-AS1, LIAT1, LIG1, LIMA1, LIN54, LINC00112, LINC00240, LINC00471, LINC00479, LINC00589, LINC00886, LINC00910, LINC00970, LINC01091,
LINC01126, LINC01260, LINC01278, LINC01348, LINC01392, LINC01431, LINC01572, LINC01623, LINC01778, LINC01962, LINC02029, LINC02166, LINC02288, LINC02614, LINC02633, LINC02848, LINC02889, LINS1, LL0XNC01-250H12.3, LMAN2L, LMBRD1, LMLN, LMNA, LMNTD1, LMNTD2,
LMNTD2-AS1, LMO7, LMTK3, LNC-LBCS, LOC100652758, LOC101926907, LOC101928053, LOC101929657, LOC102606466, LOC105370103, LOC105371430, LOC105372430, LOC105372480, LOC107986277, LOC122526780, LOC124900339, LOC124900562, LOC124903629, LOC124903667, LOC124903852, LOC124904795, LOC124905119, LOC124909376, LPCAT3, LPCAT4,
LPIN2, LPXN, LRBA, LRCH4, LRGUK, LRIF1, LRP11, LRP3, LRP6, LRPAP1, LRRC10B, LRRC23, LRRC27, LRRC37A5P, LRRC43, LRRC46, LRRC49, LRRC51, LRRC56, LRRC57, LRRC74B, LRRIQ1, LRRIQ3, LRRK1, LRWD1,
LSM5, LSM7, LSR, LTBR, LY75, LY75-CD302, LYPLA2, LYRM1, LYRM2, LYRM4, LYSMD3, LYST, LZTFL1, LZTS3, MADCAM1, MAFA, MAFG, MAFK, MAK, MALSU1, MAN1B1, MAN1B1-DT, MANBAL, MAP1A, MAP2K1,
MAP2K3, MAP3K11, MAP3K12, MAP3K14, MAP4, MAPK10, MAPK15, MAPK7, MAPKAPK3, MAPKBP1, MAPRE2, MAPRE3, MARCHF10, MARCHF10-DT, MARCHF2, MARCHF8, MARK3, MARVELD2, MATCAP2, MAZ, MBD1, MBD4, MBLAC2, MBNL3, MCAT,
MCFD2, MCM2, MCM3, MCM5, MCM7, MCM8-AS1, MCOLN1, MCRS1, MDH1, MDH1B, MDM4, ME3, MEAF6, MEAK7, MED25, MED26, MED31, MED9, MEF2C, MELTF-AS1, MEST, METRN, METTL15, METTL25, METTL2B,
METTL4, METTL8, MFAP1, MFAP3, MFF, MFF-DT, MGAT1, MGAT3, MGST2, MIA3, MIB2, MICALL2, MICOS10, MICOS10-DT, MICOS13, MICU2, MID1IP1, MIER1, MIF, MILIP, MINDY1, MINDY4, MIPEP, MIPEPP3, MIR132,
MIR153-1, MIR22HG, MIR3188, MIR320A, MIR3646, MIR3913-1, MIR4259, MIR4453HG, MIR4482, MIR4488, MIR4512, MIR4515, MIR4520-2, MIR4521, MIR4664, MIR4727, MIR4754, MIR4999, MIR5188, MIR5695, MIR6089, MIR6790, MIR8059, MIR9-1HG, MIS18A,
MISP, MKNK2, MKS1, MLEC, MLF1, MLF1-DT, MMAB, MNS1, MNT, MOB3A, MOCS3, MOK, MORF4L2, MORN2, MORN3, MORN4, MORN5, MOSPD2, MOSPD3, MPC1, MPC2, MPZL3, MRNIP, MRNIP-DT, MRPL10,
MRPL20-AS1, MRPL24, MRPL4, MRPL42, MRPL43, MRPL47, MRPL51, MRPL53, MRPS2, MRPS21, MRPS24, MRPS31P5, MRPS33, MRPS35, MS4A8, MSH5, MSH5-SAPCD1, MSH6, MSI1, MSL3, MSMO1, MST1R, MT-TP, MT1F, MTF1,
MTFR2, MTHFD2L, MTHFR, MTHFS, MTHFSD, MTRES1, MTTP, MTX1, MUL1, MUS81, MVB12A, MVK, MXD4, MYADM, MYCBP, MYG1, MYL12-AS1, MYL12B, MYL5, MYO15B, MYO5B, MYPOP, MZF1, MZT1, N4BP2L2,
NAA20, NAA35, NAA38, NAA40, NAA50P2, NACAD, NAF1, NAGA, NAGK, NAP1L1, NAPEPLD, NAT14, NAXD, NBAS, NBR1, NBR2, NCAPD2, NCAPD3, NCAPG, NCBP2, NCBP2AS2, NCDN, NCKAP5-AS2, NCOA2, NCOA5,
NCOR2, NCSTN, NDC80, NDRG4, NDUFA2, NDUFA5, NDUFA8, NDUFB2, NDUFB2-AS1, NDUFB5, NDUFB9, NDUFC1, NDUFS3, NDUFS5, NDUFV1, NDUFV1-DT, NDUFV2, NDUFV3, NECAP1, NEIL1, NEK1, NEK10, NEK11, NEK2, NEK2-DT,
NEK4, NELFA, NELFE, NEMP1, NEO1, NET1, NEURL4, NFATC2IP, NFIC, NGDN, NGRN, NHP2, NICOL1, NIFK, NIFK-AS1, NIP7, NKAIN4, NKAP, NKAPD1, NKAPP1, NLRP14, NMD3, NME7, NME9, NOAZFP,
NOL6, NOP16, NPHP1, NPHP4, NPHS1, NPW, NQO1, NQO1-DT, NR1D2, NR1H2, NR1H3, NR2C1, NR2F1, NR2F2, NR3C2, NR6A1, NRAV, NRDE2, NRIP1, NRP2, NRSN2, NSDHL, NSMF, NT5C3A, NUB1,
NUBPL, NUCB2, NUCLEOLIN, NUDC, NUDCD1, NUDT2, NUDT22, NUDT3, NUDT9, NUMA1, NUP153, NUP155, NUP160, NUP214, NUP37, NUP42, NUP62CL, NUP88, NUP98, NWD1, NXF1, NYAP1, OCEL1, ODAD3, ODAD4,
ODC1, ODF2, ODF2L, OFD1, OGFOD2, OR2F1, OR7C1, ORAI2, ORAI3, ORC6, ORMDL2, OSCP1, OSR2, OTUB1, OTUD4, OTUD5, OTUD6B, OTUD6B-AS1, OVCA2, OXNAD1, P2RX6, P3H2, P4HA1, P4HA2, P4HTM,
PABPN1, PACRG, PACRGL, PAIP2, PAK1IP1, PAK4, PANK2, PANO1, PAPOLA, PARD6A, PARD6G-AS1, PARG, PARP10, PARP2, PARP8, PARPBP, PARS2, PASK, PBX4, PC, PCF11, PCGF1, PCLAF, PCM1, PCNA,
PCNX3, PCNX4, PCNX4-DT, PCSK4, PCYT1A, PDAP1, PDCD2, PDCD6, PDCD6IP, PDE2A, PDE2A-AS1, PDE4A, PDIA4, PDK2, PDXP, PDXP-DT, PEA15, PEBP4, PEF1, PELI1, PER1, PES1, PEX11A, PEX11G, PEX16,
PEX3, PEX5, PFDN5, PFKFB2, PFKFB4, PFKM, PGAP1, PGAP2, PGAP4, PGBD4, PGD, PGLS-DT, PGRMC2, PGS1, PHAF1, PHB1, PHC1, PHF12, PHF20, PHF5A, PHF8, PHKB, PHOSPHO2, PHPT1, PHTF1,
PIBF1, PICK1, PIDD1, PIERCE1, PIERCE2, PIGA, PIGB, PIGBOS1, PIGC, PIGF, PIGG, PIGQ, PIGX, PIH1D2, PIK3R2, PIK3R4, PIM1, PIM2, PIN1, PINX1, PIP4K2C, PIP5K1B, PIPOX, PISD, PITPNA,
PITPNM1, PKIG, PKM, PKP4, PLEC, PLEKHA8, PLEKHB1, PLEKHG5, PLIN5, PLOD3, PLXNB1, PMEL, PMS2P4, PNISR, PNKD, PNKP, PNMA1, PNMA8C, PNP, PNPLA8, PNPT1, POFUT2, POLA2, POLD2, POLD3,
POLE3, POLI, POLK, POLL, POLM, POLR1C, POLR1F, POLR1H, POLR2F, POLR2I, POLR3D, POLR3F, POLR3G, POLR3H, POLRMT, POMGNT2, POMT2, POP7, POR, POU2F2, PPAN, PPAN-P2RY11, PPIE, PPIL6, PPM1G,
PPM1J, PPM1M, PPME1, PPOX, PPP1R11, PPP1R12C, PPP1R15A, PPP1R21, PPP1R36, PPP1R37, PPP1R3F, PPP1R7, PPP2R1A, PPP2R5B, PPP5C, PPT2, PPT2-EGFL8, PRDM4, PRDM8, PREPL, PRKAR1A, PRKAR2B, PRKCG, PRKCI, PRKCSH,
PRKD2, PRKN, PRKRIP1, PRMT1, PRMT5, PRMT5-DT, PROCA1, PROSER3, PRPF3, PRPF40B, PRR13, PRR29, PRR3, PRRC1, PRRT1, PRRT2, PRUNE1, PSENEN, PSMA1, PSMA3, PSMA3-AS1, PSMA5, PSMB5, PSMB6, PSMB7,
PSMC3IP, PSMD13, PSMD9, PSME3IP1, PSMF1, PSMG3, PSMG4, PSPH, PTCD1, PTCH1, PTDSS2, PTGES3L, PTGES3L-AARSD1, PTGR1, PTP4A2, PTPN1, PTPN13, PTPN21, PTPN4, PTRH1, PTRHD1, PUM1, PUS7, PWP1, PWWP2B,
PYM1, QARS1, QTRT1, QTRT2, R3HDML-AS1, RAB11A, RAB11B, RAB11B-AS1, RAB11FIP2, RAB11FIP4, RAB13, RAB23, RAB27A, RAB28, RAB36, RAB3D, RAB3IP, RAB3IP-DT, RAB40B, RAB4A, RAB4A-AS1, RAB5B, RABEPK, RABGGTA, RABL2A,
RABL2B, RAD17, RAD23B, RAD50, RAD52, RAD9A, RAD9B, RADX, RAG2, RALB, RALGAPA1, RANBP10, RANGAP1, RAP2A, RAPGEFL1, RARA, RARS1, RASAL2, RASAL2-AS1, RASGEF1B, RASGRP3, RASSF7, RBBP6, RBKS, RBM12B-DT,
RBM14, RBM14-RBM4, RBM15, RBM22, RBM23, RBM33, RBM33-DT, RBM34, RBM4, RBPJ, RCAN3, RCCD1, RDH10, RECQL, REEP6, REPIN1, RFC2, RFC5, RFFL, RFWD3, RFX1, RFX2, RFX3, RGL1, RHBDD2,
RHBDD3, RHOA, RHPN1, RHPN1-AS1, RIBC1, RIBC2, RIC1, RIC8A, RIC8B, RIIAD1, RILPL2, RIN1, RING1, RITA1, RLF, RLIG1, RMDN3, RMND1, RMND5A, RMRP, RN7SKP175, RN7SL2, RNASEH1, RNASEH1-DT, RND2,
RNF111, RNF138, RNF139, RNF139-DT, RNF141, RNF157-AS1, RNF20, RNF213-AS1, RNF25, RNF32, RNF32-DT, RNF40, RNF43, RNF44, RNF5, RNF6, RNFT2, RNPS1, RNU6-450P, RNU6-92P, ROPN1L, RP2, RP9P, RPA3, RPAIN,
RPF2, RPGR, RPGRIP1L, RPL14P2, RPL18, RPL22L1, RPL23A, RPL23AP7, RPL23AP79, RPL23AP82, RPL24, RPL27, RPL30, RPL32P27, RPL34, RPL34-DT, RPL35A, RPL36, RPL7, RPN1, RPP38, RPP38-DT, RPP40, RPPH1, RPRML,
RPS15, RPS15A, RPS16, RPS17, RPS20P28, RPS25, RPS26, RPS27A, RPS27L, RPS3, RPS5, RRAGA, RRAGC-DT, RREB1, RRP12, RSPH1, RSPH1-DT, RSPH14, RSPH3, RSPH4A, RSPRY1, RSRC2, RTF1, RTF2, RTL5,
RTL6, RUFY1, RUFY2, RUNDC1, RUNDC3B, RUVBL1, RWDD1, RXYLT1, S100A11, SACK1H, SAMD4B, SANBR, SAP18, SAR1A, SAR1B, SARNP, SART1, SART3, SAXO1, SAXO2, SAXO4, SAXO6, SCAMP1-AS1, SCAMP2, SCAMP4,
SCARNA13, SCO2, SDCBP, SDCBP2-AS1, SDCCAG8, SDE2, SDHC, SEC16A, SEC22C, SEC23B, SEC61A2, SELENOF, SELENOK, SENP1, SENP2, SEPTIN5, SEPTIN9, SERF2, SERP1, SERTAD3, SESN2, SETD4, SF1, SF3A1, SF3B2,
SF3B4, SF3B5, SFI1, SFPQ, SFR1, SFXN2, SGSM2, SGTA, SH2B1, SH2B2, SH2B3, SH3BGR, SH3BGRL3, SHCBP1, SHOC2, SHQ1, SIAE, SIGMAR1, SIK2, SIK3, SIPA1L1, SIRT3, SIX3, SIX3-AS1, SKIC2,
SKIC8, SLC11A2, SLC12A6, SLC12A9, SLC25A14, SLC25A19, SLC25A27, SLC25A28, SLC25A3, SLC25A32, SLC25A4, SLC25A46, SLC27A1, SLC27A3, SLC27A5, SLC2A11, SLC30A6, SLC30A6-DT, SLC30A7, SLC31A1, SLC35A1, SLC35A2, SLC35A5, SLC35B1, SLC35D4,
SLC38A6, SLC3A2, SLC43A2, SLC44A2, SLC4A2, SLC4A8, SLC4A8-AS1, SLC52A3, SLC60A2, SLC60A2-DT, SLC61A1, SLC66A1, SLC9A1, SLF1, SMAD5, SMAP2, SMARCAD1, SMARCAD1-DT, SMARCAL1, SMARCC1, SMC1A, SMC1B, SMC4, SMG7, SMG7-AS1,
SMIM14, SMIM14-DT, SMIM45, SMKR1, SMPD2, SMPD3, SNAP23, SNAPC1, SNAPC3, SNAPC4, SNAPC5, SND1, SNHG1, SNHG10, SNHG15, SNHG29, SNHG33, SNORD15A, SNORD25, SNORD26, SNORD27, SNORD42B, SNRPF, SNRPF-DT, SNRPG,
SNTB2, SNUPN, SNX10-AS1, SNX13, SNX25, SOCS3, SOCS4, SON, SORBS2, SORT1, SOX2-OT, SPA17, SPACA9, SPAG1, SPAG16, SPAG4, SPAG8, SPARC, SPATA17, SPATA2, SPATA24, SPATA33, SPATA4, SPATA6, SPATA6L,
SPATA7, SPATS2L, SPCS1, SPEF1, SPEF2, SPG21, SPHK2, SPICE1, SPINT1, SPINT1-AS1, SPMAP2L, SPMIP6, SPNS1, SPPL2B, SPRING1, SPTLC3, SQLE, SQLE-DT, SREBF2, SREK1, SRFBP1, SRGAP1, SRM, SRRM5, SRSF1,
SRSF7, SSB, SSBP2, SSBP4, SSRP1, SSX2IP, ST13, ST3GAL2, STAG3L4, STAM2, STARD4, STAT1, STK11IP, STK16, STK32C, STK33, STK35, STK36, STK4, STK4-DT, STK40, STOML2, STPG1, STPG2, STRADA,
STRN4, STX12, STX18, STX18-AS1, STX8, STXBP4, SUFU, SUGT1, SUGT1-DT, SULT1A1, SUN2, SUOX, SUPT4H1, SUPT5H, SURF1, SURF2, SVIL, SWI5, SWSAP1, SWT1, SYBU, SYCE2, SYF2, SYMPK, SYN2,
SYNCRIP, SYNGAP1, SYS1, SYS1-DBNDD2, SYT12, SYT17, SYT5, SYVN1, TADA2B, TAF10, TAF12, TAF13, TAF1A-AS1, TAF1B, TAF1D, TAF6, TAF9, TAGAP-AS1, TAMM41, TAOK2, TAPBP, TAPBPL, TASP1, TAT-AS1, TATDN1,
TBC1D10A, TBC1D16, TBC1D19, TBC1D32, TBCB, TBCEL, TBL2, TBPL1, TCF3, TCP11L2, TCTA, TCTN1, TCTN2, TCTN3, TDP1, TDP2, TDRD10, TDRKH, TDRKH-AS1, TECPR2, TECR, TEDC1, TENT5C, TENT5C-DT, TEX264,
TEX9, TFEB, TFG, TFIP11, TFIP11-DT, TGIF1, TGOLN2, THADA, THAP10, THAP12, THAP2, THAP8, THBS1, THBS3, THBS3-AS1, THNSL1, THOC1, THOP1, THSD4, THTPA, TIAL1, TIGD4, TIMM10B, TIMM21, TIMM23B,
TIMM50, TIMMDC1, TIPARP, TIPE3, TIPIN, TK1, TLCD1, TLCD3B, TM4SF19-AS1, TM7SF3, TM9SF1, TM9SF2, TM9SF4, TMCC3, TMED1, TMED10, TMED2, TMED5, TMED7, TMED7-TICAM2, TMED8, TMEM101, TMEM107, TMEM109-DT, TMEM121,
TMEM139, TMEM141, TMEM169, TMEM170A, TMEM179B, TMEM186, TMEM205, TMEM209, TMEM218, TMEM222, TMEM231, TMEM232, TMEM234, TMEM248, TMEM250, TMEM258, TMEM267, TMEM43, TMEM45A, TMEM52, TMEM53, TMEM62, TMEM67, TMEM69, TMEM8B,
TMEM9, TMEM91, TMEM95, TMF1, TMIGD1, TMPOP2, TMTC3, TMX2, TMX2-CTNND1, TMX4, TNFAIP1, TNFRSF19, TNKS, TNPO1, TNPO3, TNRC6A, TNS2, TNS2-AS1, TOB1, TOB1-AS1, TOB2, TOGARAM1, TOM1, TOM1L2, TOMM40,
TOMM7, TOR2A, TOR3A, TOR4A, TP53BP1, TP53RK, TPCN1, TPGS1, TPI1P2, TPM1, TPM3, TPPP3, TPRA1, TPRG1L, TPST1, TRA2B, TRAF4, TRAJ11, TRAK1, TRAPPC11, TRAPPC2, TRAPPC2L, TRAPPC4, TRDMT1, TRERF1,
TREX1, TRIM2, TRIM29, TRIM36, TRIM37, TRIM39, TRIM41, TRIO, TRIP12, TRIP4, TRIQK, TRIT1, TRMO, TRMT10A, TRMT10C, TRMT11, TRMT1L, TRMT5, TRMT61A, TRMU, TRPT1, TRUB2, TSC22D1, TSEN2, TSGA10,
TSLIG2, TSLIG3C, TSN, TSNAXIP1, TSPAN1, TSPAN19, TSPAN3, TSPAN33, TSPYL1, TSPYL4, TSR1, TSSC4, TSTD1, TTC1, TTC12, TTC12-DT, TTC16, TTC21A, TTC23L, TTC29, TTC41P, TTC7A, TTC8, TTF1, TTLL1,
TTLL11, TTLL13, TTLL4, TTLL5, TTLL6, TTLL7, TTLL9, TUB, TUBA3FP, TUBB4B, TUBD1, TUBE1, TUBGCP4, TUFM, TULP3, TUSC2, TWNK, TXLNA, TXNDC17, TXNDC9, TXNIP, TXNL1, TXNRD1, TYW2, U2AF1L4,
U2AF2, U2SURP, UBA5, UBB, UBC, UBE2D3, UBE2H, UBE2K, UBE2M, UBE2N, UBE2O, UBE2Q2, UBE2S, UBE2Z, UBE4B, UBFD1, UBL3, UBLCP1, UBN1, UBN2, UBR5, UBR7, UBXN10, UBXN11, UBXN2B,
UBXN6, UFM1, UFSP2, UHRF1, ULBP1, ULK4, UMAD1, UNC45A, UQCC6, UQCRQ, USP2, USP2-AS1, USP21, USP30, USP32, USP42, USP43, USP54, USP6NL, UTP15, UTP20, UTRN, UVRAG, UVSSA, VAMP1,
VAPA, VAT1, VCF2, VCPKMT, VDAC3, VDR, VILL, VIRMA, VIRMA-DT, VPS13A, VPS13C, VPS26B, VPS26C, VPS29, VPS33A, VPS35, VPS37D, VPS4B, VPS53, VRK3, VTA1, VWA3B, VWA5B2, VWA7, WARS2-AS1,
WASHC4, WBP1, WDHD1, WDPCP, WDR13, WDR17, WDR19, WDR20, WDR27, WDR31, WDR35, WDR35-DT, WDR37, WDR38, WDR4, WDR41, WDR45B, WDR47, WDR54, WDR59, WDR5B-DT, WDR62, WDR7, WDR73, WDR81,
WDR90, WDR93, WDTC1, WFDC3, WHR1, WHRN, WIPF2, WIZ, WRAP53, WRNIP1, WWOX, XPA, XPNPEP3, XPR1, XRCC1, XRN2, YARS2, YBX3, YIPF3, YIPF5, YIPF7, YJU2B, YOD1, YPEL2, YTHDF3,
YWHAE, YWHAQ, YWHAZ, Y_RNA, Z94721.1, Z98752.4, ZBBX, ZBTB40, ZBTB45, ZBTB48, ZBTB9, ZC2HC1A, ZC2HC1C, ZC3H10, ZC3H3, ZC3H4, ZCCHC8, ZDHHC1, ZDHHC16, ZDHHC23, ZDHHC5, ZEB1, ZEB1-AS1, ZER1, ZFAND1,
ZFAND2B, ZFAND4, ZFAT, ZFC3H1, ZFHX3-AS1, ZFP36L2, ZFP69B, ZFP90, ZFP91, ZFYVE26, ZFYVE28, ZMAT2, ZMYND10, ZNF106, ZNF165, ZNF184, ZNF19, ZNF213-AS1, ZNF214, ZNF217, ZNF24, ZNF287, ZNF3, ZNF324, ZNF324B,
ZNF341-AS1, ZNF354A, ZNF396, ZNF398, ZNF410, ZNF440, ZNF443, ZNF444, ZNF446, ZNF473, ZNF473-AS1, ZNF487, ZNF490, ZNF497, ZNF561, ZNF561-AS1, ZNF57, ZNF576, ZNF584, ZNF594, ZNF594-DT, ZNF598, ZNF607, ZNF623, ZNF624,
ZNF627, ZNF629, ZNF653, ZNF654, ZNF664, ZNF709, ZNF713, ZNF721, ZNF76, ZNF764, ZNF768, ZNF774, ZNF775, ZNF776, ZNF787, ZNF791, ZNF805, ZNF837, ZNF84, ZNF84-DT, ZNF843, ZNF862, ZNG1B, ZNHIT1, ZNHIT2,
ZNRD2, ZNRF1, ZP1, ZPR1, ZSCAN29, ZSCAN5A, ZSCAN5A-AS1, ZSWIM1, ZSWIM3, ZSWIM4, ZSWIM9, ZZEF1
